Organism: Rattus norvegicus
Source: Rat Genome Database disease ontology annotations
Evidence codes: ISO sequence orthology

Genes annotated directly (3):
- Pi4ka (phosphatidylinositol 4-kinase alpha): ISO from ClinVar PMID:25741868
- Tsc1 (TSC complex subunit 1): ISO from CTD; ISO from OMIM; ISO from ClinVar PMID:00224510 | treatment, ISO PMID:26019056
- Tsc2 (TSC complex subunit 2): ISO from ClinVar PMID:25741868

Disease: tuberous sclerosis 1
A tuberous sclerosis that is characterized by hamartomas in multiple organ systems and has material basis in heterozygous mutation in the TSC1 gene on chromosome 9q34.
Identifier: DOID:0080324
Synonyms: TSC1
Parent terms: is a tuberous sclerosis
